microRNA set: SLIRP
Species: Homo sapiens
Database: miEAA, miRTarBase mature

microRNAs (2):
- hsa-miR-1914-5p
- hsa-miR-16-5p
